Compounds and their targets, Probes & Drugs
Organism: Homo sapiens

PD243342: MAPK14 (biochemical pActivity 4.82); SMO (cellular pActivity 7.72)
PD006056: MAPK14 (biochemical pActivity 4.83); TGFBR1 (biochemical pActivity 8.15; cellular pActivity 6.75)
CHEMBL2059863: MAPK14 (biochemical pActivity 4.92); SMO (cellular pActivity 8.14)
PD005251: MAPK14 (biochemical pActivity 5.02); MAPK10 (biochemical pActivity 5.75); MAPK1 (biochemical pActivity 4.6)
GW788388: MAPK14 (biochemical pActivity 5.14); TGFBR1 (inhibitor; biochemical pActivity 7.74; cellular pActivity 6.69)
PD005948: MAPK14 (biochemical pActivity 5.22)
RO1153321-000: MAPK14 (biochemical pActivity 5.32; cellular pActivity 5.56); PBK (inhibitor; biochemical pActivity 5.76)
PD217488: MAPK14 (biochemical pActivity 5.38)
RO1153836-000: MAPK14 (biochemical pActivity 5.39; cellular pActivity 6.68); MAPK11 (inhibitor; biochemical pActivity 6.23)
PD243179: MAPK14 (biochemical pActivity 5.41)
GW782907X: MAPK14 (biochemical pActivity 5.46); AKT2 (inhibitor; biochemical pActivity 5.73); PIM2 (inhibitor; biochemical pActivity 5.81)
AZ 12080282 dihydrochloride: MAPK14 (biochemical pActivity 5.57); SMO (cellular pActivity 7.89)
RO1154309-001: MAPK14 (biochemical pActivity 5.58); MAPK11 (inhibitor; biochemical pActivity 6.09); STK26 (inhibitor; biochemical pActivity 5.88)
GFH018: MAPK14 (biochemical pActivity 5.58); TGFB1 (inhibitor; biochemical pActivity 7.4; cellular pActivity 6.56); TGFBR1 (inhibitor; biochemical pActivity 7.4; cellular pActivity 6.98)
PD178092: MAPK14 (biochemical pActivity 5.64; cellular pActivity 6.24)
PD119636: MAPK14 (biochemical pActivity 5.69); CSNK1D (biochemical pActivity 6.08)
PD221826: MAPK14 (biochemical pActivity 5.7); TGFBR1 (biochemical pActivity 8.18; cellular pActivity 8.15)
PD084329: MAPK14 (biochemical pActivity 5.76); KIT (biochemical pActivity 7.24); KDR (biochemical pActivity 6.13)
RO1153583-001: MAPK14 (biochemical pActivity 5.76; cellular pActivity 5.98)
N-(4-methyl-benzyl)-4-phenoxy-benzamide: MAPK14 (biochemical pActivity 5.8)
EW-7195: MAPK14 (biochemical pActivity 5.82); TGFBR1 (biochemical pActivity 8.32; cellular pActivity 8.3)
PD186871: MAPK14 (biochemical pActivity 5.85)
PD186906: MAPK14 (biochemical pActivity 5.9)
PD180689: MAPK14 (biochemical pActivity 5.9); TGFBR1 (cellular pActivity 6.16)
GW810445X: MAPK14 (biochemical pActivity 5.94)
RO3200934-000: MAPK14 (biochemical pActivity 5.98; cellular pActivity 6.89)
IN-1166: MAPK14 (biochemical pActivity 5.99); PRKD1 (biochemical pActivity 6.0); TGFBR1 (biochemical pActivity 7.92; cellular pActivity 7.92)
RO5301104-000: MAPK14 (biochemical pActivity 5.9; cellular pActivity 6.43); MAPK11 (inhibitor; biochemical pActivity 6.15)
PD004970: MAPK14 (biochemical pActivity 6.0); LCK (biochemical pActivity 7.46); RET (cellular pActivity 7.6)
GW785974X: MAPK14 (biochemical pActivity 6.0); MAPK11 (inhibitor; biochemical pActivity 6.17)
RO3202002-001: MAPK14 (biochemical pActivity 6.01; cellular pActivity 6.77)
FILAMINAST: MAPK14 (biochemical pActivity 6.02); PDE4D (biochemical pActivity 6.0); PDE4B (inhibitor; cellular pActivity 6.02)
GW823670X: MAPK14 (biochemical pActivity 6.1)
PD074399: MAPK14 (biochemical pActivity 6.13); CYP2C9 (cellular pActivity 5.7); CYP2C19 (cellular pActivity 6.1)
PD004755: MAPK14 (biochemical pActivity 6.2)
PD186820: MAPK14 (biochemical pActivity 6.22)
PD004439: MAPK14 (biochemical pActivity 6.34)
PD186821: MAPK14 (biochemical pActivity 6.35)
GW796921X: MAPK14 (biochemical pActivity 6.36)
RO3201331-000: MAPK14 (biochemical pActivity 6.38; cellular pActivity 6.28)
